Gene list: Spondyloepiphyseal dysplasia
Species: Homo sapiens
Database: Enrichr library Rare Diseases GeneRIF Gene Lists
Set type: genes associated with a disease
Resource: https://www.ncbi.nlm.nih.gov/gene/about-generif

Genes (100):
TNFRSF11A, CRTAP, MMP13, FLNA, COL1A2, SNX10, TREM2, PCNT, EVC, TCIRG1, FKBP10, DDR2, CLCN7, PPIB, GNAS, INPPL1, LBR, COL2A1, LONP1, TMEM38B, TNFSF11, SH3BP2, BMP1, EVC2, ANO5,
WNT1, LEMD3, EXT2, CHST3, MDM2, RMRP, ABCC9, EXTL3, IFITM5, SMARCAL1, CA2, PEX7, PDE4D, LIFR, COL11A2, GDF5, FGF23, IL1B, EBP, NEK1, OSTM1, FAM20C, TRPS1, TNF, SHOX,
COL9A2, PLOD2, CDKN1C, COL11A1, RUNX2, DYNC2H1, LRP5, MATN3, ACAN, COL1A1, NPR2, FLNB, PRKAR1A, TGFB1, DYM, TYROBP, PTH1R, FAM111A, COL9A1, ACP5, TXNRD2, BMPR1B, RNU4ATAC, IDH2, PTPN11,
SERPINF1, COMP, IDH1, COL10A1, SH3PXD2B, SLC26A2, COL9A3, EIF2AK3, SERPINH1, TNFRSF11B, CTSK, SOST, P3H1, TRPV4, SRC, CCN6, FGFR3, WDR35, EXT1, SBDS, TP53, CANT1, POP1, TRAPPC2, AMER1
